CEROID LIPOFUSCINOSIS, NEURONAL, 6
Homo sapiens, DisGeNET, curated associations

UMLS: C1866282
Class: Disease or Syndrome

Associated genes (6):
- CLN6 (CLN6 transmembrane ER protein): score 0.92; CTD, GENOMICS_ENGLAND, ORPHANET, UNIPROT; 9 papers
- GSK3B (glycogen synthase kinase 3 beta): score 0.30; CTD; 1 papers
- MAPK1 (mitogen-activated protein kinase 1): score 0.30; CTD; 1 papers
- MAPK3 (mitogen-activated protein kinase 3): score 0.30; CTD; 1 papers
- SYP (synaptophysin): score 0.30; CTD; 1 papers
- STX6 (syntaxin 6): score 0.30; CTD; 1 papers
